# cell junction (GO) (M4.13)

Organism: Homo sapiens
Source: Blood transcription modules (Li and others, 2014)

Genes (11):
CTNNA1, EPB41L3, FES, HCK, HOMER3, IFI30, KCTD12, LCP1, PAK1, PRKCD, TNS3
